# Recurrent pharyngitis

Organism: Homo sapiens
Source: DisGeNET, all sources
Class: Sign or Symptom

Score 0.1 to 0.3 (7):
- XIAP (X-linked inhibitor of apoptosis)
- SH2D1A (SH2 domain containing 1A)
- NFKB2 (nuclear factor kappa B subunit 2)
- PLG (plasminogen)
- TNFRSF1A (TNF receptor superfamily member 1A)
- PTPN22 (protein tyrosine phosphatase non-receptor type 22)
- SLC29A3 (solute carrier family 29 member 3)

Score below 0.1, mostly text-mined (1):
PART1

UMLS: C0747556
